Organism: Homo sapiens
Source: Alliance of Genome Resources disease annotations
Evidence codes: IAGP association of genotype and phenotype

Associated genes (1):
- RBL2 (RB transcriptional corepressor like 2): implicated, IAGP

Disease: Brunet-Wagner neurodevelopmental syndrome
An autosomal recessive intellectual developmental disorder characterized by infantile hypotonia and severely impaired development affecting both motor and cognitive skills that has material basis in homozygous or compound heterozygous mutation in the RBL2 gene on chromosome 16q12.
Identifier: DOID:0061126
Synonyms: BRUWAG
Parent terms: is a autosomal recessive intellectual developmental disorder; is a syndrome; is a Muscle Hypotonia
